NKX1-1 (NK1 homeobox 1)
Homo sapiens, ChEA3 tissue library, skin

Content: genes co-expressed with the factor in samples of this tissue

Co-expressed genes (300):
PRAMEF15, H3P16, HLA-W, PRAMEF34P, PRAMEF4, PRAMEF27, PRAMEF8, MBD3L4, PRAMEF2, LEUTX, PRAMEF11, PRAMEF33, PRAMEF7, PRAMEF5, HLA-H, RP11-490H24.5, FAM90A27P, PRAMEF6, TRIM43B, PRAMEF9, RP11-432M8.12, AC007192.4, NEU1, HLA-C, MAFA,
MBD3L2, NEK4P3, RP11-432M8.13, PTP4A1P4, EEF1A2, GIPC3, PRAMEF20, HSPH1, HLA-B, PRAMEF22, CH17-223I5.1, UBE2SP2, NPTXR, TRIM49D2, RP13-177J6.1, RP13-177J6.2, MCOLN1, RP11-432M8.9, RP11-632C17__A.1, PRAMEF12, FAM90A28P, RP11-712C7.2, PRAMEF25, RP11-787P24.2, TMEM151A,
GAPDHP68, EIF3CL, RP11-165D20.1, ENO2, ROBO2P1, LINC00265-3P, NOMO2, MAPK8IP2, MRM3P2, TRIM39-RPP21, AC008069.2, PRAMEF13, HMX3, CRIP1P4, SNAI1P1, RP11-566F5.2, TRAPPC2P3, PTGER4P3, PRAMEF26, RP11-321E2.7, USP17L8, OR5AO1P, PRAMEF28P, TOR1B, TLX3,
CH17-385C13.2, RP11-432M8.2, AC026185.1, RP11-371E8.2, RP13-526J3.1, ABHD17AP5, RP11-212D3.2, RP11-707O23.5, RP11-434J24.3, DEFB104A, RP11-436P7.1, LA16C-306E5.1, AC133104.2, RP11-432M8.3, RP6-166C19.22, CTD-3093B17.2, REXO1L5P, RP11-215I16.1, IGHVII-49-1, LYPLA2P3, CYCSP49, RP5-1014O16.10, OR5G3, IGHD2OR15-2A, IGHD2OR15-2B,
RP11-677O4.5, TSPY14P, RP11-21I4.4, IGHVII-22-1, USP9YP18, SMCO4P1, TSPY15P, MBD3L3, LA16C-2F2.5, AC010141.1, REXO1L4P, TSPY25P, IQCF2, HIGD1AP15, USP9YP29, CTB-147N14.7, FXYD6P3, AC006133.3, RP11-419M24.2, RP5-831C21.1, RP11-407A16.8, IGLVVI-22-1, RP11-5P18.11, CTD-2054H24.1, CTD-2057D4.2,
RP11-1437A8.2, AC005042.1, AC006499.9, AC008622.1, AC009121.1, AC011380.1, AC012363.1, AC016734.1, AC018902.1, AC022210.1, AC026449.1, AC055866.1, AC063956.1, AC063956.2, AC069499.1, AC073130.2, AC104581.1, AC105009.1, AL138751.1, AL158839.1, AL162426.1, AL356135.1, AP001888.1, CH17-184J24.2, CH17-184J24.3,
CH17-184J24.4, CH17-220P3.1, CH17-220P3.2, CH17-220P3.3, CR759815.1, CR847794.1, CT476828.15, CT476828.7, CT476828.8, GU182339.6, GU182343.5, GU182351.11, GU182354.3, GU182354.5, GU182358.3, IGHD1-1, IGHD1-14, IGHD1-20, IGHD1-26, IGHD1-7, IGHD1OR15-1A, IGHD1OR15-1B, IGHD2-21, IGHD4-11, IGHD4-17,
IGHD4-23, IGHD4-4, IGHD4OR15-4A, IGHD4OR15-4B, IGHD5-12, IGHD5-18, IGHD5-24, IGHD5-5, IGHD5OR15-5A, IGHD5OR15-5B, IGHD6-13, IGHD6-19, IGHD6-25, IGHD6-6, IGHD7-27, IGHV1OR16-2, IGHVIII-22-2, REXO1L10P, RP1-66C13.2, RP11-145M9.2, RP11-147B8.3, RP11-157B13.10, RP11-23E10.5, RP11-324E6.8, RP11-32B5.4,
RP11-483E23.12, RP11-536P16.11, RP6-166C19.17, RP6-166C19.18, RP6-166C19.20, RP6-166C19.23, SPDYE13, TRBD1, TRDD1, TRDD2, TRDD3, USP9YP24, VN1R105P, WI2-1043J20.1, XXBAC-BCX105G6.11, RP11-395E19.5, NMTRS-TGA3-1, AC010518.3, RP11-76H14.5, IGHVII-67-1, RP11-468N14.8, RPS28P1, REXO1L9P, TRIM60P10Y, RP11-529J17.5,
RP11-586K12.5, IGHD3OR15-3A, IGHD3OR15-3B, CTD-3216D2.4, IGHVIII-26-1, RP4-655C5.7, USP9YP16, AL049872.1, DNAJC19P2, AC008641.1, GU182352.6, RP11-413N13.1, AC006445.1, RP11-726G23.8, ELOCP12, ELOCP6, ELOCP10, ELOCP34, IGLVVII-41-1, AC010518.2, IGHVIII-67-3, USP9YP33, TSPY16P, SLC25A1P2, RAB9AP5,
IGLV3-31, GU182338.2, RP1-81D8.6, AC017019.1, IGHVIII-67-2, RP11-373F14.2, NUP210P2, RP11-373F14.1, RP11-5K16.3, KRT18P53, RP1-37N7.7, RP11-598G2.1, RP11-144A16.5, RP11-536C10.22, LL22NC03-102D1.16, RP11-147B8.2, GU182353.5, AC007967.2, UBDP1, IGLVI-42, RP11-27G13.5, RP11-536C10.17, GU182343.7, IGLVIV-53, AC126407.1,
TRBV8-1, GNG5P1, AC098784.1, AC137675.1, TSPY23P, AL135842.1, XXBAC-B33L19.10, USP9YP35, TSPY17P, RP4-655L22.5, DASS-397D15.5, IGHVIII-25-1, AC009892.2, RP11-856M7.7, DBET, WI2-2221J1.1, IGHVIII-5-1, TSPY24P, CH17-223I5.10, CTC-281M20.3, BHLHE23, AC004866.1, AC137527.2, AC010154.2, RP11-404J24.1
